mitochondrial thiamine pyrophosphate transmembrane transport
Drosophila melanogaster, Gene Ontology annotations

The process in which thiamine pyrophosphate is transported across a mitochondrial membrane, into or out of the mitochondrion.

Identifier: GO:1990545
Parent terms: is a thiamine pyrophosphate transmembrane transport
Aspect: biological process
Evidence codes: IGI genetic interaction; ISS sequence or structural similarity

Genes annotated directly (2):
- Tpc1 (Thiamine pyrophosphate carrier protein 1): involved in, IGI with SGD:S000003328 PMID:20121944
- Tpc2 (Thiamine pyrophosphate carrier protein 2): involved in, ISS PMID:20121944
